Gene set: hsa-miR-412
Species: Homo sapiens
Database: Harmonizome dataset TargetScan Predicted Conserved microRNA Targets
Description: microRNA 412. microRNAs (miRNAs) are short (20-24 nt) non-coding RNAs that are involved in post-transcriptional regulation of gene expression in multicellular organisms by affecting both the stability and translation of mRNAs. miRNAs are transcribed by RNA polymerase II as part of capped and polyadenylated primary transcripts (pri-miRNAs) that can be either protein-coding or non-coding. The primary transcript is cleaved by the Drosha ribonuclease III enzyme to produce an approximately 70-nt stem-loop precursor miRNA (pre-miRNA), which is further cleaved by the cytoplasmic Dicer ribonuclease to generate the mature miRNA and antisense miRNA star (miRNA*) products. The mature miRNA is incorporated into a RNA-induced silencing complex (RISC), which recognizes target mRNAs through imperfect base pairing with the miRNA and most commonly results in translational inhibition or destabilization of the target mRNA. The RefSeq represents the predicted microRNA stem-loop. [provided by RefSeq, Sep 2009] (NCBI Entrez Gene Database, 574433)
Link: http://www.targetscan.org/cgi-bin/targetscan/vert_70/targetscan.cgi?mirg=hsa-miR-412
Set type: microRNA
Association: target gene-microRNA associations predicted using conserved miRNA seed sequences
Measurement: association by computational motif search

Genes (264):
PCF11, THAP12, GNB4, TC2N, PLCE1, CDH10, RABEPK, ATP5F1E, SOX6, MBTPS1, SLC4A5, RING1, NSF, TFF3, SLC30A7, FKBP1A, SLC1A3, FOXA1, COX15, PKHD1, CHMP7, GABARAPL1, CXADR, UBE2D2, PNRC1,
ARK2C, FREM2, MEFV, PDGFA, NKAIN2, ZFHX3, FKBP15, H3-3B, PI16, MIDEAS, SRPRA, SEL1L, RALGPS1, ZNF750, SGMS1, POU2F2, SLC38A7, STAG2, HPCAL1, CDX2, DCLK1, ARHGEF15, NTM, MYCL, BCL6,
HNRNPD, TIAL1, TAOK3, WDR5, SEMA6A, TMBIM1, QKI, USP46, GPR173, PHOSPHO1, CSDE1, DAG1, TAOK1, CREBZF, FAM120A, RCBTB1, TMOD1, FAM222A, EIF4E, ARRDC3, WIPI2, FGF12, SLC4A8, ANK2, SLC24A4,
ZFX, PEX19, WDTC1, RAP1A, SPIN1, ASF1A, SLC9A6, SPRY4, ZDBF2, EDEM3, NFYA, OGDHL, STYX, BCL9L, IGFBP5, MARCHF5, CALM3, TAB2, CALCR, ZFTA, N4BP1, NDFIP2, DUSP5, SKIL, SMARCA5,
THSD7A, OTX1, ILF3, SNX27, STAU2, EML4, KIAA0513, ADAMTSL3, KPNA4, SUSD6, PPP2R3A, RTL5, RBM47, PELI2, FAM193B, ST8SIA3, ATAD1, SYNGR1, AKAP12, TRIOBP, FBXL20, PTPN11, PDK3, PCOLCE2, ZNF362,
HNRNPK, WNT3, WDR33, TOX4, FBXO11, CDK14, REPS2, MARCHF9, RBM8A, BCL2L1, CD44, APH1A, TMEM109, CAMTA2, BCL7B, ANKRD37, MTSS2, FOXO3, DDX39B, MPZL1, PAN3, SYTL4, RAPGEF2, GPR180, TNPO1,
ADAM12, RBM33, RBBP5, TMBIM6, NKIRAS2, ETNK1, CPEB2, CNOT2, UBP1, IPO7, FUT4, ZNF512, FBXO45, KIF21B, KMT2D, NEK6, APLN, ISL1, PTPMT1, SYNRG, DCUN1D5, BTG1, SMAD4, HOXA5, CLTC,
HDDC3, ELP1, CBX5, CSRNP1, GOSR2, REG3G, LIMK2, INPP5B, IGF1, SARM1, SLC16A6, CELF6, EIF4E3, ACVR2B, CTNNBIP1, CLCN5, SERINC3, EDAR, WDR26, TM9SF3, PRTG, LHFPL2, AGGF1, CEP85L, SNRK,
USF3, NPAS3, ZBTB7B, CCPG1, NUFIP2, IFT70A, LGI3, NUP58, ZNF146, BPTF, UNC13C, GPD2, EXPH5, EFNB2, EFNA3, ZNF605, SYNCRIP, TMEM185B, ING5, CYTH1, NR1D2, PLAG1, NEUROD2, ADAMTS10, FBXO40,
GAB1, MMP16, ERG, ZMIZ2, SIAH3, NFATC1, GDF11, SMAD3, ITGAM, SLC16A2, TANC2, RUNX1T1, FASN, PEG10, PRP4K, HSPE1-MOB4, ST8SIA2, MOB4, TCF4, LIMK1, PRDM16, SPTY2D1, RAB6B, ANTXR2, BTRC,
GNL1, FBXO32, RIC3, SPNS2, SLC23A2, ATRX, VANGL1, AMOTL1, TNRC6B, MBNL3, KIF1B, SOX12, NAV1, ZDHHC3
